Set: thoracic cancer
Species: Homo sapiens
Database: Harmonizome dataset DISEASES Experimental Gene-Disease Association Evidence Scores
Description: An organ system cancer located_in the thoracic cavity that develops in the different types of cells within the lungs, as well as less common cancers of the esophagus, the trachea, or the chest wall. (Human Disease Ontology, DOID_5093)
Set type: disease
Association: gene-disease associations by integrating evidence from experimental studies
Measurement: genetic association by data aggregation from genome-wide association and other genetic association studies

Genes (125):
- CCND1 (cyclin D1)
- MRPS30 (mitochondrial ribosomal protein S30)
- MAP3K1 (mitogen-activated protein kinase kinase kinase 1)
- POU5F1B (POU class 5 homeobox 1B)
- SHBG (sex hormone binding globulin)
- CDYL2 (chromodomain Y like 2)
- ADAM29 (ADAM metallopeptidase domain 29)
- DNAJC1 (DnaJ heat shock protein family (Hsp40) member C1)
- DIRC3 (disrupted in renal carcinoma 3)
- PGPEP1 (pyroglutamyl-peptidase I)
- ELL (elongation factor for RNA polymerase II)
- HNF4G (hepatocyte nuclear factor 4 gamma)
- EBF1 (EBF transcription factor 1)
- KCNU1 (potassium calcium-activated channel subfamily U member 1)
- MLLT10 (MLLT10 histone lysine methyltransferase DOT1L cofactor)
- ERBB4 (erb-b2 receptor tyrosine kinase 4)
- PAX9 (paired box 9)
- MDM4 (MDM4 regulator of p53)
- ITPR1 (inositol 1,4,5-trisphosphate receptor type 1)
- UST (uronyl 2-sulfotransferase)
- SNX32 (sorting nexin 32)
- LSP1 (lymphocyte specific protein 1)
- ARHGEF5 (Rho guanine nucleotide exchange factor 5)
- TERT (telomerase reverse transcriptase)
- AQP4 (aquaporin 4)
- ZNF221 (zinc finger protein 221)
- CCDC88C (coiled-coil and HOOK domain protein 88C)
- TOX3 (TOX high mobility group box family member 3)
- BABAM1 (BRISC and BRCA1 A complex member 1)
- EMID1 (EMI domain containing 1)
- ZMIZ1 (zinc finger MIZ-type containing 1)
- FOXQ1 (forkhead box Q1)
- RANBP9 (RAN binding protein 9)
- TBX5 (T-box transcription factor 5)
- KLF4 (KLF transcription factor 4)
- STXBP4 (syntaxin binding protein 4)
- LGR6 (leucine rich repeat containing G protein-coupled receptor 6)
- RALY (RALY heterogeneous nuclear ribonucleoprotein)
- DLX2 (distal-less homeobox 2)
- PEX14 (peroxisomal biogenesis factor 14)
- PTHLH (parathyroid hormone like hormone)
- FGFR2 (fibroblast growth factor receptor 2)
- DCLRE1B (DNA cross-link repair 1B)
- TGFBR2 (transforming growth factor beta receptor 2)
- SLC4A7 (solute carrier family 4 member 7)
- PDE4D (phosphodiesterase 4D)
- CHST9 (carbohydrate sulfotransferase 9)
- TCF7L2 (transcription factor 7 like 2)
- RNF146 (ring finger protein 146)
- CDCA7 (cell division cycle associated 7)
- TET2 (tet methylcytosine dioxygenase 2)
- ANKLE1 (ankyrin repeat and LEM domain containing 1)
- ATF7IP (activating transcription factor 7 interacting protein)
- FTO (FTO alpha-ketoglutarate dependent dioxygenase)
- AREG (amphiregulin)
- BRCA2 (BRCA2 DNA repair associated)
- LRMDA (leucine rich melanocyte differentiation associated)
- SIAH2 (siah E3 ubiquitin protein ligase 2)
- ZNF365 (zinc finger protein 365)
- RAD51B (RAD51 paralog B)
- CCDC170 (coiled-coil domain containing 170)
- NEK10 (NIMA related kinase 10)
- OSR1 (odd-skipped related transcription factor 1)
- EIF3H (eukaryotic translation initiation factor 3 subunit H)
- SOS2 (SOS Ras/Rho guanine nucleotide exchange factor 2)
- TNIP3 (TNFAIP3 interacting protein 3)
- HSCB (HscB mitochondrial iron-sulfur cluster cochaperone)
- GLG1 (golgi glycoprotein 1)
- HTR1E (5-hydroxytryptamine receptor 1E)
- EHD3 (EH domain containing 3)
- CYP19A1 (cytochrome P450 family 19 subfamily A member 1)
- GDI2 (GDP dissociation inhibitor 2)
- CETN3 (centrin 3)
- TNNT3 (troponin T3, fast skeletal type)
- BUB3 (BUB3 mitotic checkpoint protein)
- TCL1A (TCL1 family AKT coactivator A)
- TBC1D2B (TBC1 domain family member 2B)
- SERPINA6 (serpin family A member 6)
- WNT4 (Wnt family member 4)
- DGKH (diacylglycerol kinase eta)
- SNX17 (sorting nexin 17)
- ESR1 (estrogen receptor 1)
- PTMA (prothymosin alpha)
- FHIT (fragile histidine triad diadenosine triphosphatase)
- PTPN4 (protein tyrosine phosphatase non-receptor type 4)
- DIAPH3 (diaphanous related formin 3)
- MRTFA (myocardin related transcription factor A)
- ATE1 (arginyltransferase 1)
- ROPN1L (rhophilin associated tail protein 1 like)
- PLEKHA8 (pleckstrin homology domain containing A8)
- SNED1 (sushi, nidogen and EGF like domains 1)
- FHOD3 (formin homology 2 domain containing 3)
- BEST1 (bestrophin 1)
- GPC5 (glypican 5)
- TENT5A (terminal nucleotidyltransferase 5A)
- GRM7 (glutamate metabotropic receptor 7)
- ADAMTS16 (ADAM metallopeptidase with thrombospondin type 1 motif 16)
- LMOD1 (leiomodin 1)
- CADPS (calcium dependent secretion activator)
- ZNF407 (zinc finger protein 407)
- GALC (galactosylceramidase)
- MYOCD (myocardin)
- PRSS55 (serine protease 55)
- PLXNC1 (plexin C1)
- ASB13 (ankyrin repeat and SOCS box containing 13)
- SLC45A1 (solute carrier family 45 member 1)
- OSBPL6 (oxysterol binding protein like 6)
- DCLK1 (doublecortin like kinase 1)
- PELI1 (pellino E3 ubiquitin protein ligase 1)
- USH2A (usherin)
- CDON (cell adhesion associated, oncogene regulated)
- ROBO2 (roundabout guidance receptor 2)
- DOCK4 (dedicator of cytokinesis 4)
- ZNF577 (zinc finger protein 577)
- NWD2 (NACHT and WD repeat domain containing 2)
- BCAS3 (BCAS3 microtubule associated cell migration factor)
- ELMO1 (engulfment and cell motility 1)
- NXPH2 (neurexophilin 2)
- CYP4B1 (cytochrome P450 family 4 subfamily B member 1)
- RELN (reelin)
- HCN1 (hyperpolarization activated cyclic nucleotide gated potassium channel 1)
- RBMS3 (RNA binding motif single stranded interacting protein 3)
- PCSK1 (proprotein convertase subtilisin/kexin type 1)
- TLR6 (toll like receptor 6)
- GALNT15 (polypeptide N-acetylgalactosaminyltransferase 15)
